Organism: Homo sapiens
Source: MSigDB 2026.2.Hs, GO molecular function

Members (83):
AGO1, AGO2, AHR, ANP32B, AR, BIN1, BRCA1, BRD4, CCAR2, CCNT1, CCNT2, CDC73, CTDP1, CTR9, DHX57, DHX9, DRAP1, EDF1, ELOF1, ELP2, ERBB2, ERCC1, ERCC4, ERCC5, ERCC6,
ESR1, ESRRB, FBL, FOXF2, GPN1, GTF2A1, GTF2A2, GTF2B, GTF2E2, GTF2F1, HNRNPU, LEO1, MAF1, NCOA3, NEDD4, NOP58, PABPN1, PAF1, PCF11, PCIF1, PHRF1, PKN2, POLR2M, PPIB, RECQL5,
RPAP2, RPRD1A, RPRD1B, RPRD2, RRN3, RTRAF, RUVBL1, RUVBL2, SCAF1, SCAF4, SCAF8, SMYD2, SMYD3, SPTY2D1, STOM, SUPT4H1, TAF1, TAF10, TAF7, TBP, TCERG1, TCERG1L, TCF4, TP53, URI1,
UVSSA, WAC, WDR43, WHR1, YTHDC2, ZFP36, ZNF326, ZNHIT6

Gene set: GOMF_RNA_POLYMERASE_BINDING
RNA polymerase binding
Exact source: GO:0070063
